template
Homo sapiens, Harmonizome dataset GeneRIF Biological Term Annotations

Set type: biological term
Association: gene-biological term associations from literature-supported statements describing functions of genes
Measurement: association by literature curation

Genes (68):
- CD81 (CD81 molecule)
- MAD2L1 (mitotic arrest deficient 2 like 1)
- PML (PML nuclear body scaffold)
- ZNF143 (zinc finger protein 143)
- DNMT3A (DNA methyltransferase 3 alpha)
- GLRA1 (glycine receptor alpha 1)
- TERF2 (telomeric repeat binding factor 2)
- CASR (calcium sensing receptor)
- GABRA1 (gamma-aminobutyric acid type A receptor subunit alpha1)
- RPA1 (replication protein A1)
- APP (amyloid beta precursor protein)
- KCNH2 (potassium voltage-gated channel subfamily H member 2)
- H2AZ1 (H2A.Z variant histone 1)
- RFC1 (replication factor C subunit 1)
- PRNP (prion protein (Kanno blood group))
- S100A11 (S100 calcium binding protein A11)
- RARA (retinoic acid receptor alpha)
- STN1 (STN1 subunit of CST complex)
- CFL1 (cofilin 1)
- POLK (DNA polymerase kappa)
- CDC20 (cell division cycle 20)
- CHD8 (chromodomain helicase DNA binding protein 8)
- TTF2 (transcription termination factor 2)
- CCAR2 (cell cycle and apoptosis regulator 2)
- MAPT (microtubule associated protein tau)
- TERT (telomerase reverse transcriptase)
- COL1A1 (collagen type I alpha 1 chain)
- MECP2 (methyl-CpG binding protein 2)
- WRN (WRN RecQ like helicase)
- PCNA (proliferating cell nuclear antigen)
- UBC (ubiquitin C)
- ATP7B (ATPase copper transporting beta)
- ACVR1 (activin A receptor type 1)
- POLL (DNA polymerase lambda)
- PFN1 (profilin 1)
- CYP2D6 (cytochrome P450 family 2 subfamily D member 6 (gene/pseudogene))
- NOX1 (NADPH oxidase 1)
- PAF1 (PAF1 component of Paf1/RNA polymerase II complex)
- POLQ (DNA polymerase theta)
- CEP76 (centrosomal protein 76)
- POLI (DNA polymerase iota)
- SLC4A1 (solute carrier family 4 member 1 (Diego blood group))
- NEWENTRY
- ETM2 (essential tremor 2)
- PCBP2 (poly(rC) binding protein 2)
- SLC6A2 (solute carrier family 6 member 2)
- MAD1L1 (mitotic arrest deficient 1 like 1)
- BEST1 (bestrophin 1)
- KLK3 (kallikrein related peptidase 3)
- GABRB2 (gamma-aminobutyric acid type A receptor subunit beta2)
- NR3C1 (nuclear receptor subfamily 3 group C member 1)
- CHTF18 (chromosome transmission fidelity factor 18)
- ALOX5 (arachidonate 5-lipoxygenase)
- PRDX2 (peroxiredoxin 2)
- BUB1B (BUB1 mitotic checkpoint serine/threonine kinase B)
- PLK1 (polo like kinase 1)
- GABRG2 (gamma-aminobutyric acid type A receptor subunit gamma2)
- POLB (DNA polymerase beta)
- LIF (LIF interleukin 6 family cytokine)
- DNMT3B (DNA methyltransferase 3 beta)
- PLAT (plasminogen activator, tissue type)
- HDGF (heparin binding growth factor)
- HTT (huntingtin)
- ANTXR2 (ANTXR cell adhesion molecule 2)
- POLR2A (RNA polymerase II subunit A)
- AR (androgen receptor)
- SAMHD1 (SAM and HD domain containing deoxynucleoside triphosphate triphosphohydrolase 1)
- ATM (ATM serine/threonine kinase)
